BIOCARTA_P38MAPK_PATHWAY
Mus musculus, MSigDB 2026.2.Mm, BioCarta pathways

p38 MAPK Signaling Pathway. p38 MAPKs are members of the MAPK family that are activated by a variety of environmental stresses and inflammatory cytokines. Stress signals are delivered to this cascade by members of small GTPases of the Rho family (Rac, Rho, Cdc42). As with other MAPK cascades, the membrane-proximal component is a MAPKKK, typically a MEKK or a mixed lineage kinase (MLK). The MAPKKK phosphorylates and activated MKK3/5, the p38 MAPK kinase. MKK3/6 can also be activated directly by ASK1, which is stimulated by apoptotic stimuli. P38 MAK is involved in regulation of Hsp27 and MAPKAP-2 and several transcription factors including ATF2, STAT1, THE Max/Myc complex, MEF-2, ELK-1 and indirectly CREB via activation of MSK1.

Members (32):
Map3k1, Map3k7, Rapgef2, Map2k6, Daxx, Tgfb3, Elk1, Tradd, Stat1, Hmgn1, Hspb2, Cdc42, Tgfb2, Ripk1, Tgfbr1, Map2k4, Shc1, Grb2, Mapkapk2, Map3k5, Creb1, Mapk14, Hras, Mknk1, Tgfb1,
Traf2, Myc, Ddit3, Atf2, Max, Hspb1, Mapkapk5
